THYROXINE
Homo sapiens, Probes & Drugs

Targets (10):
- TTR (transthyretin): biochemical pActivity 5.66
- MIF (macrophage migration inhibitory factor): biochemical pActivity 4.8
- ALOX15 (arachidonate 15-lipoxygenase): biochemical pActivity 4.9
- CYP3A4 (cytochrome P450 family 3 subfamily A member 4): biochemical pActivity 4.5
- HSD17B10 (hydroxysteroid 17-beta dehydrogenase 10): biochemical pActivity 5.0
- MAPT (microtubule associated protein tau): biochemical pActivity 4.65
- ALDH1A1 (aldehyde dehydrogenase 1 family member A1): biochemical pActivity 4.8
- KMT2A (lysine methyltransferase 2A): biochemical pActivity 5.0
- USP2 (ubiquitin specific peptidase 2): biochemical pActivity 4.6
- MEN1 (menin 1): biochemical pActivity 5.0
